Organism: Homo sapiens
Source: Harmonizome dataset GeneRIF Biological Term Annotations
Set type: biological term
Association: gene-biological term associations from literature-supported statements describing functions of genes
Measurement: association by literature curation

Genes (12):
ACE, ASPA, ATP1B1, CIDEA, CLU, DERL1, ERAP1, GRIN1, IL6ST, KCNH2, NGLY1, SEC24C

Set: deglycosylation
